microRNA set: positive regulation of glycoprotein biosynthetic process (GO:0010560)
Species: Rattus norvegicus
Database: miEAA, GO Annotations indirect mature

microRNAs (3):
rno-miR-1-3p rno-miR-206-3p rno-miR-320-3p
